Gene set: GOBP_DORSAL_AORTA_MORPHOGENESIS
Species: Homo sapiens
Database: MSigDB 2026.2.Hs, GO biological process
Description: dorsal aorta morphogenesis
Exact source: GO:0035912

Members (7):
ACVRL1 BMPR1A DLL4 ENG HEY1 HEY2 RBPJ
